Gene set: TT
Species: Homo sapiens
Database: Harmonizome dataset COSMIC Cell Line Gene Mutation Profiles
Set type: cell line
Association: gene-cell line associations by mutation of gene in cell line
Measurement: gene mutation by data aggregation

Genes (498):
CYTH1, HECW1, RPAP1, CTDSPL2, SLX4, GMPPA, PADI2, TMEM37, ENG, PER1, PLEK2, ADCY7, RHCG, CREB3L3, KIF5B, KHDRBS3, CCDC88B, DOCK5, VWF, VEZT, POU6F2, ZFYVE28, THSD7B, MRTFB, GRHL2,
KIAA1217, KRABD1, SRCAP, ZHX1, C1QA, POLQ, PROM1, ITGAM, PCNT, ZFHX4, CINP, LGR5, IQGAP2, OR1L4, SEC22C, CYP2J2, PLD2, TBX3, CCDC125, RANGAP1, OTOGL, VRK1, ARMC8, PHF21B, RFX7,
TCAP, OSBPL2, APBB1, MYT1, TENM4, KAT14, PCDHB7, SENP2, H4C6, MUC16, PDZD2, KCNH6, TDRD6, CHPF2, RTL5, CNOT1, GP1BA, ABCB9, GPC5, ANKRD6, PNLIPRP3, ADAMTS20, INSR, APOOL, RIN3,
ATG16L1, CNTFR, BHLHE22, RTL9, SCAF8, PSG11, RBM42, SPART, TMPRSS12, KDM6B, FRG1BP, SERF2, OR2T1, RTTN, HPS3, SP8, EPHA1, MYO15A, ATP2A3, ARRDC2, BLOC1S6, GJA10, IFT122, GPX4, IL17RD,
GPR179, CACNG5, FBXO3, DCUN1D3, ZNF696, PCMTD2, CBY3, ERN1, ANKRD36, MSANTD4, ARHGAP10, FLACC1, ANGPTL2, SLC12A3, ZCWPW1, ZNF638, KRT84, RPN1, KCND2, VASH1, MYBPC2, PAX7, TTLL4, SYNCRIP, ANO2,
FOXR2, PCDH11X, FCHO2, NUCLEOLIN, NLRP8, HDC, MNMIP1, HRNR, SLC38A12, ANKIB1, CIITA, CEP350, FBXW9, SALL3, FRMPD4, FAM107A, ISYNA1, OR6N1, CDH3, PHACTR3, OR5V1, MARCHF1, KMT2C, MICA, UPF3B,
ZNF160, IRF2BPL, ZMYM3, HIVEP3, LRP1, SPO11, ECM1, NUP85, NAV3, OR12D2, SIX2, TRMT2A, HMCN1, PCDH15, SI, MUC4, EMC3, TNFSF12-TNFSF13, PKP4, KRT71, SLC16A13, PITPNM3, EXOC6, KRTAP5-1, LRRC7,
SLC2A5, OR11L1, VCF1, DYNC2H1, SLC8A2, RNF114, PARP8, CABLES2, ABHD11, AFP, ZNF76, OR4C11, SLC4A4, FAT4, CACNA1G, TRIP13, NEB, TNFRSF13B, NHS, EPN2, AHNAK2, ITIH2, ATG4B, CEP295, TFDP2,
CHRNA7, CLLU1, MBD2, PKHD1, BPTF, CKAP4, RNASE1, APC, ARR3, KCNK5, CLCA1, IREB2, SHCBP1, XKRX, APOB, SREK1IP1, IER5, AXL, GRM7, IPO9, IL2RB, BMS1, SAMM50, CHAT, ACTBL2,
SH3BGR, MAP1B, ZNF91, SEPTIN5, BATF, RFX4, TTC31, BACH1, GALNT3, EFCAB7, RAD54L, LCA5L, PYCARD, RBM15, SUPT6H, WNK4, CALR, ADCY4, TSC22D1, SPRYD3, PLOD2, CACNA1A, VPS39, NNT, PPP1R27,
SPTA1, SDS, ACSL3, COLGALT2, NPAS1, PHETA2, SFSWAP, LCA5, TRIM55, RALGPS2, MYO1D, KBTBD8, BCL6B, SHANK1, RALGAPA2, RBMX2, RUBCNL, RPL13, AKAP9, ABCC4, TAB1, S1PR2, ERG, MYBPC1, ABCC12,
EXD1, PRLR, YJU2, PAPPA2, COMP, DDX47, LYNX1, EP400, MTO1, ROBO1, OR6P1, ERN2, SPATA13, INTS14, SPTBN5, SLC4A1, CABIN1, DNAH17, SV2C, KLHL14, ARHGEF15, CA11, GNE, KIAA0232, KCNH4,
MED24, LAS1L, DLGAP5, NSD1, CYP21A2, TRHDE, NRXN3, USF3, LRRC3C, PTPRK, TTC7B, KREMEN1, RASGEF1A, H3C11, GCK, APOL3, SUPT7L, CCDC57, CACNA1I, CDK14, MAGEE1, FAM178B, OIP5, CMBL, MYT1L,
SAMD1, SPEF2, BRICD5, XDH, FHAD1, GPR137, SH3GLB2, UGGT2, PLA2G2A, PLCB3, ADAMTS8, TTLL12, BRAT1, CIT, ABCA13, POLE, CAPN12, PPP1R15A, VASP, MYH4, NEMF, ZHX2, TBXAS1, DNAH8, TRIM4,
TLR1, FAM186A, NAXE, MATR3, CSMD2, DARS2, MOS, SYT15, TTC21B, ATP10A, PRDM16, UTRN, SLC19A3, CC2D2A, FLG, OVCH1, HECW2, CNTN6, GOLGA6B, IQCE, SERPINA9, CXCL5, PCYOX1, KCNA6, POLR3B,
DTHD1, EGFR, CYFIP2, ZNF592, MATN3, TSKS, HOXB2, MYO15B, AR, EIF4G1, HEATR1, UNC13D, SLC38A9, PLXNA2, CTSH, OCA2, PKD1L1, HSD17B7, RHPN1, MAP2, TYRO3, WNK2, NCOA3, GLI2, GRHL3,
SPDYE4, CR2, CYP2A13, PKHD1L1, HSPA12A, TOX2, MUC17, DNAH3, CDAN1, PIDD1, PKD1, SH3D19, TNFSF12, SHROOM2, ODAD4, GNPTAB, FGFR1, NAGK, VEGFA, SH3KBP1, NTN3, INPP5J, ZNF556, FKBP5, SULT6B1,
CUZD1, LIMCH1, SPATA21, SGSM1, DNAJC7, RAD54B, GOLGA2P5, ZZEF1, SHARPIN, TMEM130, RET, DPP10, PDGFRB, TTN, EPB41L1, ALDH18A1, CNTN1, YAE1, TCF3, THBS4, SPAG1, RASSF4, FBRSL1, GBP4, TNS2,
LAMA2, RTN4R, ZNF516, SCN7A, EPHA2, VPS13C, WDR19, RAET1L, EML2, HYDIN, ADGRV1, TRPC5, SCAND3, L3MBTL1, DNM1L, RNF213, PTN, TRAFD1, MTPAP, TUBGCP6, INO80E, APOBEC3A, ZNFX1, ENTPD6, SSX6P,
NKAPL, ACVR2B, BTBD10, IL6ST, SIAE, TTC12, HR, CHEK2, CNTF, RASA3, KLHL8, CECR2, RGS17, MACF1, ZFAND3, HIP1, AAMP, CNOT3, PPP4R3B, TIAM1, NOBOX, HNRNPUL1, MYO3B
